Curated Gene Ontology annotations of one organism
Evidence codes: ISS sequence or structural similarity

glycerol metabolic process (biological process, GO:0006071)
- glpK (Glycerol kinase): involved in, ISS

glycerol kinase activity (molecular function, GO:0004370)
- glpK: enables, ISS

protein homodimerization activity (molecular function, GO:0042803)
- hemF (Oxygen-dependent coproporphyrinogen-III oxidase): enables, ISS

transaldolase activity (molecular function, GO:0004801)
- tal (Transaldolase): enables, ISS

Organism: Shewanella halifaxensis HAW-EB4
